Disease: hereditary spastic paraplegia 10
Species: Homo sapiens
Database: Alliance of Genome Resources disease annotations
Description: A hereditary spastic paraplegia that has material basis in mutation in the KIF5A gene on chromosome 12q13.
Identifier: DOID:0110763
Synonyms: autosomal dominant spastic paraplegia 10; autosomal dominant spastic paraplegia type 10; spastic paraplegia 10 with or without peripheral neuropathy; SPG10
Parent terms: is a autosomal dominant disease; is a hereditary spastic paraplegia
Evidence codes: IAGP association of genotype and phenotype; IEA electronic annotation

Associated genes (2):
- KIF20A (kinesin family member 20A): implicated via orthology, IEA based on SMY1 (Sce)
- KIF5A (kinesin family member 5A): implicated, IAGP PMID:15452312; IAGP PMID:18245137; IAGP PMID:25352184; 4 more
